Relations of Homo sapiens MXD3 in MSigDB transcription factor motif sets, through Pathway Commons

MXD3 has its expression controlled by E2F1; E2F4; IRF1; IRF7; MAZ; MYB; MYC; NRF1; RB1; SP1; TFDP1; TFDP2.